Set: MP_INCREASED_VASCULAR_SMOOTH_MUSCLE_CELL_PROLIFERATION
Species: Mus musculus
Database: MSigDB 2026.2.Mm, Mammalian Phenotype Ontology
Description: increase in the expansion rate of any vascular smooth muscle cell population by cell division
Exact source: MP:0031510

Members (7):
Ada, F3, Hmox1, Tbx1, Myh11, Efemp2, Ccn3
